Organism: Rattus norvegicus
Source: Gene Ontology annotations
Aspect: biological process
Evidence codes: IMP mutant phenotype

Genes annotated directly (1):
- Gsk3b (glycogen synthase kinase 3 beta): involved in, IMP PMID:25764078

GO term: negative regulation of synaptic assembly at neuromuscular junction
Any process that stops, prevents, or reduces the frequency, rate or extent of synaptic assembly at neuromuscular junction.
Identifier: GO:0045886
Synonyms: down regulation of synaptic growth at neuromuscular junction; down-regulation of synaptic growth at neuromuscular junction; downregulation of synaptic growth at neuromuscular junction
Parent terms: is a regulation of synaptic assembly at neuromuscular junction; is a negative regulation of developmental growth; is a negative regulation of synapse assembly; is a negative regulation of neuromuscular junction development
Regulates: negatively regulates synaptic assembly at neuromuscular junction
